GeneRIF Biological Term Annotations
Organism: Homo sapiens
Source: Harmonizome
Statements describing functions of genes distilled from biomedical publications

CSPG4, PSMB5 (cultureexpanded)
CES1, CES2 (substratesprobes)
EGFR, PTGS2, STAT3 (egfregfrviii)
KLF4, TP63, ZNF750 (tissuespecifying)
FGF23, MEPE, PHEX (hormoneenzymeextracellular)
BTRC, SUFU, TP63 (splithandsplitfoot)
MMAA, MMUT (b12dependent)
IGF1, LEP (cdgp)
ANKRD26, ITGA2B, THPO (thrombocytopenias)
FST, GLRX, NOS2 (glucosedeprived)
EGFR, TLR8 (egfrspecific)
ADIPOQ, RBP4 (fatmassindependent)
RPE65, SLC27A1, SLC27A4 (fatp1)
ALDH2, DHDH (abusereview)
EGFR, SPINK1 (egfrtumorassociated)
CYP2B6, FCN1, IDO2, PTX3 (fatality)
EGF, EGFR, TNS3 (egfrelated)
AQP4, CFTR, CYP17A1, GJA8, PTPN1 (triangular)
CDKN2A, MKI67, TP53 (epitheliums)
INS, ITGA1, ITGB1 (b1integrin)
HSCB, HSPA4, ISCU, NFS1 (dstate)
NLRP3, OSM (obesitytype)
ATM, PLK1 (phosphataseplk1)
CDKN2A, GHR (proliferationregeneration)
OGG1, UGT1A10 (orolaryngeal)
MEN1, MIR24-1 (mir241)
EGFR, IL6 (egfrtkiresistant)
DRD2, REM2, SSTR5 (hormonesecreting)
CTNNB1, MAP2K1 (hippellindauinactivated)
ABCA5, CBX3 (abca5)
